ER lumen protein retrieval receptor activity
Dictyostelium discoideum, Gene Ontology annotations

Binding to an endoplasmic reticulum (ER) retention sequence, a short stretch of amino acids found in a protein that acts as a signal to retain the protein within the ER.

Identifier: GO:0046923
Synonyms: endoplasmic reticulum retention sequence binding
Parent terms: is a signal sequence receptor activity
Aspect: molecular function
Evidence codes: IBA biological aspect of ancestor; IEA electronic annotation

Genes annotated directly (1):
- kdelr (ER lumen protein retaining receptor): enables, IEA; IBA
